Curated Gene Ontology annotations of one organism
Evidence codes: ISS sequence or structural similarity

cytochrome-c oxidase activity (molecular function, GO:0004129)
- MT-CO2 (Cytochrome c oxidase subunit 2): enables, ISS
- MT-CO1 (Cytochrome c oxidase subunit 1): enables, ISS

cytoplasm (cellular component, GO:0005737)
- CRYAA (Alpha-crystallin A chain): located in, ISS

mitochondrial inner membrane (cellular component, GO:0005743)
- MT-CO2: located in, ISS
- MT-CYB (Cytochrome b): located in, ISS
- MT-CO1: located in, ISS

nucleus (cellular component, GO:0005634)
- CRYAA: located in, ISS

respiratory chain complex IV (cellular component, GO:0045277)
- MT-CO2: part of, ISS
- MT-CO1: part of, ISS

Organism: Rhea americana
